Set: mRNA binding (GO:0003729)
Species: Danio rerio
Database: FishEnrichr library GO Molecular Function 2018
Set type: genes annotated to a Gene Ontology molecular function

Genes (140):
aqr, c1qbp, carhsp1, celf1, celf2, celf3a, celf3b, celf4, celf5a, celf5b, cirbpa, cirbpb, cluha, cpeb1a, cpeb1b, cpeb2, cpeb3, cpeb4a, cpsf1, cpsf6, cryz, csdc2a, csdc2b, cstf2, cstf3,
cth1, dazap1, dazl, dcp1a, dcp1b, denr, dnd1, edc3, eif3a, eif3d, eif4g1a, eif4g2a, eif4g2b, eif4g3a, eif4g3b, elavl2, esrp1, esrp2, etf1a, etf1b, fmr1, fxr1, fxr2, g3bp1, g3bp2a,
g3bp2b, hnrnpa0a, hnrnpa0b, hnrnpa1a, hnrnpa1b, hnrnpa3, hnrnpd, hnrnpm, hnrnpr, igf2bp1, igf2bp3, LOC101883902, luc7l, luc7l3, mettl14, mettl3, mrpl13, mrps11, mrps7, myef2, ncbp2, ncbp3, nucleolin, nudt21, pabpc1a,
pabpc1b, pabpc1l, pabpc4, park7, pcf11, ppp1r8a, ppp1r8b, rbfox1, rbfox1l, rbfox2, rbfox3a, rbfox3b, rbm24a, rbm24b, rbm25a, rbm25b, rbm26, rbm27, rbm38, rbm8a, rbms1a, rbms2a, rbms2b, rbms3, rbmx,
rbpms2b, rpl13a, rpl35, rps14, rps26, rps26l, rps5, samd4a, sb:cb81, sf3b1, si:dkey-17o15, si:dkey-205h23, si:zfos-375h5, slbp, slbp2, slc4a1ap, snip1, snrnp35, snrnp70, srbd1, srrm4, tardbp, tardbpa, tdrd7a, tdrd7b,
thoc2, thoc5, tut1, upf3a, upf3b, zar1, zc3h11a, zfp36l1a, zfp36l1b, zfp36l2, zgc:114130, zgc:158803, zgc:162730, zgc:165603, znf385a
